Organism: Schizosaccharomyces pombe
Source: Gene Ontology annotations
Aspect: biological process
Evidence codes: IBA biological aspect of ancestor; IEA electronic annotation; IMP mutant phenotype

Genes annotated directly (1):
- mpn1 (3'-5'-RNA exonuclease Mpn1): involved in, IMP PMID:23022480; IMP PMID:26213367; IEA; IBA

GO term: U6 snRNA 3'-end processing
Any process involved in forming the mature 3' end of a U6 snRNA molecule.
Identifier: GO:0034477
Synonyms: U6 snRNA 3' end processing
Parent terms: is a snRNA 3'-end processing
